Signature: LungNotCaner_Kent08
Species: Homo sapiens
Database: GeneSigDB
Description: Table 2. Fold change comparison between array and Q-PCR geometric means for 18 genes Gene Affymetrix IDs are shown.
Tissue: Lung Not Caner
Study organism: Human
Platform: affy_U133Plus2
Source paper: PMID 18358739, Table21

Genes (17):
- ADORA2B (adenosine A2b receptor)
- BAG3 (BAG cochaperone 3)
- CCL8 (C-C motif chemokine ligand 8)
- CXCL8 (C-X-C motif chemokine ligand 8)
- FADD (Fas associated via death domain)
- FOSL2 (FOS like 2, AP-1 transcription factor subunit)
- GCLM (glutamate-cysteine ligase modifier subunit)
- HMOX1 (heme oxygenase 1)
- IL10 (interleukin 10)
- IL10RA (interleukin 10 receptor subunit alpha)
- IL1B (interleukin 1 beta)
- IL6 (interleukin 6)
- MT1M (metallothionein 1M)
- NQO2 (N-ribosyldihydronicotinamide:quinone dehydrogenase 2)
- P2RX7 (purinergic receptor P2X 7)
- SOD2 (superoxide dismutase 2)
- TNF (tumor necrosis factor)
